GO term: transmembrane receptor protein tyrosine kinase activator activity
Species: Sus scrofa
Database: Gene Ontology annotations
Description: Binds to and increases the activity of a transmembrane receptor protein tyrosine kinase.
Identifier: GO:0030297
Parent terms: is a protein tyrosine kinase activator activity; is a signaling receptor activator activity
Aspect: molecular function
Evidence codes: IBA biological aspect of ancestor; IEA electronic annotation

Genes annotated directly (1):
- AGRN (agrin): enables, IBA

Genes annotated directly: enables, IEA (8):
- ANGPT4 (angiopoietin 4)
- VEGFA (vascular endothelial growth factor A)
- DGKQ (diacylglycerol kinase theta)
- GREM1 (gremlin 1, DAN family BMP antagonist)
- EGF (epidermal growth factor)
- NGF (nerve growth factor)
- HBEGF (heparin binding EGF like growth factor)
- EREG (epiregulin)
